# peptidyltransferase activity

Organism: Sus scrofa
Source: Gene Ontology annotations
Aspect: molecular function
Evidence codes: IEA electronic annotation

Catalysis of the reaction: peptidyl-tRNA(1) + aminoacyl-tRNA(2) = tRNA(1) + peptidylaminoacyl-tRNA(2). This reaction is catalyzed by a ribozyme.

Genes annotated directly (1):
- GGT5 (gamma-glutamyltransferase 5): enables, IEA

Identifier: GO:0000048
Parent terms: is a aminoacyltransferase activity; is a catalytic activity, acting on a protein; is a catalytic activity, acting on a tRNA
